Phenotype: Glycosuria
Species: Homo sapiens
Database: Human Phenotype Ontology gene annotations
Description: An increased concentration of glucose in the urine.
Identifier: HP:0003076
Synonyms: Glucose in urine; Glucosuria
Parent terms: is a Abnormal urinary organic compound level

Genes with this phenotype in their diseases (54):
- TRMT5 (tRNA methyltransferase 5): combined oxidative phosphorylation defect type 26 (OMIM:616539, 1/2)
- COX15 (cytochrome c oxidase assembly factor COX15): mitochondrial complex IV deficiency, nuclear type 1 (OMIM:220110)
- ATP7B (ATPase copper transporting beta): Wilson disease (OMIM:277900)
- SLC16A12 (solute carrier family 16 member 12): juvenile cataract-microcornea-renal glucosuria syndrome (OMIM:612018, 9/14)
- MT-TN (mitochondrially encoded tRNA asparagine): mitochondrial complex IV deficiency, nuclear type 1 (OMIM:220110)
- NSMCE2 (NSE2 SUMO ligase component of SMC5/6 complex): Seckel syndrome 10 (OMIM:617253)
- SLC34A1 (solute carrier family 34 member 1): Fanconi renotubular syndrome 2 (OMIM:613388, 2/2); Primary Fanconi renotubular syndrome (ORPHA:3337, very frequent)
- SLC5A1 (solute carrier family 5 member 1): glucose-galactose malabsorption (OMIM:606824)
- BLK (BLK proto-oncogene, Src family tyrosine kinase): MODY (ORPHA:552, frequent)
- COA8 (cytochrome c oxidase assembly factor 8): Non-progressive predominantly posterior cavitating leukoencephalopathy with peripheral neuropathy (ORPHA:436271, frequent)
- STAT3 (signal transducer and activator of transcription 3): Isolated permanent neonatal diabetes mellitus (ORPHA:99885, very frequent)
- TACO1 (translational activator of cytochrome c oxidase I): mitochondrial complex IV deficiency, nuclear type 1 (OMIM:220110)
- CTNS (cystinosin, lysosomal cystine transporter): nephropathic cystinosis (OMIM:219800, 3/3); Infantile nephropathic cystinosis (ORPHA:411629, very frequent); Juvenile nephropathic cystinosis (ORPHA:411634, frequent)
- MT-TS1 (mitochondrially encoded tRNA serine 1 (UCN)): mitochondrial complex IV deficiency, nuclear type 1 (OMIM:220110)
- CEL (carboxyl ester lipase): MODY (ORPHA:552, frequent)
- FASTKD2 (FASTK mitochondrial RNA regulator 2): mitochondrial complex IV deficiency, nuclear type 1 (OMIM:220110)
- PBX1 (PBX homeobox 1): Renal hypoplasia, bilateral (ORPHA:97362, occasional)
- PDX1 (pancreatic and duodenal homeobox 1): MODY (ORPHA:552, frequent); Isolated permanent neonatal diabetes mellitus (ORPHA:99885, very frequent)
- HNF1A (HNF1 homeobox A): MODY (ORPHA:552, frequent)
- VIPAS39 (VPS33B interacting protein, apical-basolateral polarity regulator, spe-39 homolog): arthrogryposis, renal dysfunction, and cholestasis 2 (OMIM:613404, 1/1)
- HNF1B (HNF1 homeobox B): renal cysts and diabetes syndrome (OMIM:137920, frequent)
- INS (insulin): MODY (ORPHA:552, frequent); Isolated permanent neonatal diabetes mellitus (ORPHA:99885, very frequent)
- ETFB (electron transfer flavoprotein subunit beta): multiple acyl-CoA dehydrogenase deficiency (OMIM:231680)
- ETFDH (electron transfer flavoprotein dehydrogenase): multiple acyl-CoA dehydrogenase deficiency (OMIM:231680)
- ABCC8 (ATP binding cassette subfamily C member 8): MODY (ORPHA:552, frequent); diabetes mellitus, permanent neonatal 3 (OMIM:618857, 1/1); Isolated permanent neonatal diabetes mellitus (ORPHA:99885, very frequent)
- SCO1 (synthesis of cytochrome C oxidase 1): mitochondrial complex IV deficiency, nuclear type 1 (OMIM:220110)
- NEUROD1 (neuronal differentiation 1): MODY (ORPHA:552, frequent)
- SCO2 (synthesis of cytochrome C oxidase 2): mitochondrial complex IV deficiency, nuclear type 1 (OMIM:220110)
- GYS2 (glycogen synthase 2): Glycogen storage disease due to hepatic glycogen synthase deficiency (ORPHA:2089, frequent)
- PAX2 (paired box 2): Renal hypoplasia, bilateral (ORPHA:97362, occasional)
- PAX4 (paired box 4): MODY (ORPHA:552, frequent)
- KLF11 (KLF transcription factor 11): MODY (ORPHA:552, frequent)
- WAS (WASP actin nucleation promoting factor): Wiskott-Aldrich syndrome (OMIM:301000, 1/1)
- COX10 (cytochrome c oxidase assembly factor heme A:farnesyltransferase COX10): mitochondrial complex IV deficiency, nuclear type 1 (OMIM:220110)
- LMNA (lamin A/C): Atypical Werner syndrome (ORPHA:79474, very frequent)
- CLCN5 (Cl-/H+ antiporter 5): low molecular weight proteinuria with hypercalciuric nephrocalcinosis (OMIM:308990); Dent disease type 1 (OMIM:300009)
- GCK (glucokinase): MODY (ORPHA:552, frequent); Isolated permanent neonatal diabetes mellitus (ORPHA:99885, very frequent)
- PIGA (phosphatidylinositol glycan anchor biosynthesis class A): Paroxysmal nocturnal hemoglobinuria (ORPHA:447, very rare)
- IFT140 (intraflagellar transport 140): Cranioectodermal dysplasia 5 (OMIM:621180, 1/1)
- ALDOB (aldolase, fructose-bisphosphate B): hereditary fructose intolerance (OMIM:229600)
- APPL1 (adaptor protein, phosphotyrosine interacting with PH domain and leucine zipper 1): MODY (ORPHA:552, frequent)
- SURF1 (SURF1 cytochrome c oxidase assembly factor): mitochondrial complex IV deficiency, nuclear type 1 (OMIM:220110)
- SLC5A2 (solute carrier family 5 member 2): Familial renal glucosuria (ORPHA:69076, obligate); familial renal glucosuria (OMIM:233100)
- EHHADH (enoyl-CoA hydratase and 3-hydroxyacyl CoA dehydrogenase): Fanconi renotubular syndrome 3 (OMIM:615605); Primary Fanconi renotubular syndrome (ORPHA:3337, very frequent)
- HNF4A (hepatocyte nuclear factor 4 alpha): MODY (ORPHA:552, frequent); Fanconi renotubular syndrome 4 with maturity-onset diabetes of the young (OMIM:616026, 1/1); Congenital hyperinsulinism due to HNF4A deficiency (ORPHA:263455, frequent)
- GATA6 (GATA binding protein 6): heart defects, congenital, and other congenital anomalies (OMIM:600001)
- NDUFAF6 (NADH:ubiquinone oxidoreductase complex assembly factor 6): Fanconi renotubular syndrome 5 (OMIM:618913); Primary Fanconi renotubular syndrome (ORPHA:3337, very frequent)
- ETFA (electron transfer flavoprotein subunit alpha): multiple acyl-CoA dehydrogenase deficiency (OMIM:231680)
- KCNJ11 (potassium inwardly rectifying channel subfamily J member 11): MODY (ORPHA:552, frequent); Isolated permanent neonatal diabetes mellitus (ORPHA:99885, very frequent)
- GATM (glycine amidinotransferase): Fanconi renotubular syndrome 1 (OMIM:134600, 28/28); Primary Fanconi renotubular syndrome (ORPHA:3337, very frequent)
- COX6B1 (cytochrome c oxidase subunit 6B1): mitochondrial complex IV deficiency, nuclear type 1 (OMIM:220110)
- RRM2B (ribonucleotide reductase regulatory TP53 inducible subunit M2B): Rod-Cone Dystrophy, Sensorineural Deafness, and Fanconi-Type Renal Dysfunction (OMIM:268315, 1/6)
- SLC2A2 (solute carrier family 2 member 2): glycogen storage disease due to GLUT2 deficiency (OMIM:227810, 3/3); Fanconi-Bickel syndrome (ORPHA:2088, frequent)
- FAN1 (FANCD2 and FANCI associated nuclease 1): karyomegalic interstitial nephritis (OMIM:614817, 5/9)
